Organism: Homo sapiens
Source: MSigDB 2026.2.Hs, Human Phenotype Ontology

Members (62):
- ABCD1 (ATP binding cassette subfamily D member 1)
- AIP (AHR interacting HSP90 co-chaperone)
- AKT1 (AKT serine/threonine kinase 1)
- ATXN8 (ataxin 8)
- ATXN8OS (ATXN8 opposite strand lncRNA)
- BAP1 (BRCA1 associated deubiquitinase 1)
- BMP2 (bone morphogenetic protein 2)
- CACNA1G (calcium voltage-gated channel subunit alpha1 G)
- CDH23 (cadherin related 23)
- CDKN1B (cyclin dependent kinase inhibitor 1B)
- CDKN2B (cyclin dependent kinase inhibitor 2B)
- CHD7 (chromodomain helicase DNA binding protein 7)
- CMPK2 (cytidine/uridine monophosphate kinase 2)
- COQ2 (coenzyme Q2, polyprenyltransferase)
- DUSP6 (dual specificity phosphatase 6)
- EMX2 (empty spiracles homeobox 2)
- FGF17 (fibroblast growth factor 17)
- FGF8 (fibroblast growth factor 8)
- FGFR1 (fibroblast growth factor receptor 1)
- FMR1 (fragile X messenger ribonucleoprotein 1)
- GNRH1 (gonadotropin releasing hormone 1)
- GNRHR (gonadotropin releasing hormone receptor)
- GPR101 (G protein-coupled receptor 101)
- GUCY1A1 (guanylate cyclase 1 soluble subunit alpha 1)
- HAMP (hepcidin antimicrobial peptide)
- HEXB (hexosaminidase subunit beta)
- HFE (homeostatic iron regulator)
- HJV (hemojuvelin BMP co-receptor)
- HS6ST1 (heparan sulfate 6-O-sulfotransferase 1)
- JAM2 (junctional adhesion molecule 2)
- KISS1 (KiSS-1 metastasis suppressor)
- KISS1R (KISS1 receptor)
- LMNB1 (lamin B1)
- MEN1 (menin 1)
- MYORG (myogenesis regulating glycosidase)
- NAA60 (N-alpha-acetyltransferase 60, NatF catalytic subunit)
- NF2 (NF2, moesin-ezrin-radixin like (MERLIN) tumor suppressor)
- NHLH2 (nescient helix-loop-helix 2)
- NSMF (NMDA receptor synaptonuclear signaling and neuronal migration factor)
- PDGFB (platelet derived growth factor subunit B)
- PDGFRB (platelet derived growth factor receptor beta)
- PIGA (phosphatidylinositol glycan anchor biosynthesis class A)
- PIK3CA (phosphatidylinositol-4,5-bisphosphate 3-kinase catalytic subunit alpha)
- PROK2 (prokineticin 2)
- PROKR2 (prokineticin receptor 2)
- RRP12 (ribosomal RNA processing 12 homolog)
- SACS (sacsin molecular chaperone)
- SLC20A2 (solute carrier family 20 member 2)
- SLC40A1 (solute carrier family 40 member 1)
- SMARCB1 (SWI/SNF related BAF chromatin remodeling complex subunit B1)
- SMARCE1 (SWI/SNF related BAF chromatin remodeling complex subunit E1)
- SMO (smoothened, frizzled class receptor)
- SPRY4 (sprouty RTK signaling antagonist 4)
- SUFU (SUFU negative regulator of hedgehog signaling)
- TAC3 (tachykinin precursor 3)
- TACR3 (tachykinin receptor 3)
- TERT (telomerase reverse transcriptase)
- TFR2 (transferrin receptor 2)
- TRAF7 (TNF receptor associated factor 7)
- TTR (transthyretin)
- WDR11 (WD repeat domain 11)
- XPR1 (xenotropic and polytropic retrovirus receptor 1)

Set: HP_IMPOTENCE
Impotence. Inability to develop or maintain an erection of the penis. [https://orcid.org/0000-0002-0736-9199]
Exact source: HP:0000802
